Organism: Homo sapiens
Source: Enrichr library DisGeNET
Set type: genes associated with a disease
Resource: https://www.disgenet.org

Genes (419):
CXCL14, MAPK7, SETDB1, ADCYAP1R1, TRPS1, TSPO, MIA, FLI1, GADD45GIP1, ACTB, PAX2, ABL2, RMDN3, HSPA1B, MIR34C, MIR139, GPRC5A, DUSP1, TOP2A, PPARG, SPP1, TGFA, TXNIP, IFNA13, BCL2,
EDN1, ANXA1, MYC, CXCR6, CBR3-AS1, PRG2, MIR221, STS, PTEN, PIM2, HPGDS, CDKN1B, S100A9, FGFR3, GPR42, ATF3, SMAD4, CXCL16, ALOX5, TRPV6, CXCL8, ETS1, PTK7, SRD5A1, CYP19A1,
PPP1R14A, GSTM1, SPRY2, WIPF1, RPS10, NFIB, RFX6, ATM, PSMG1, FGF7, S100A2, IGF1R, EIF4EBP1, EGF, CLU, HP, NR1I2, CCN1, SLC22A3, GRP, EGFR, KLK15, SLC33A1, ADRA2B, SATB1,
CCNB1, CDX2, PIM1, SLC18A1, NAIP, SLC18A2, ADAMTS1, RMC1, SSTR4, PBOV1, KLK2, EIF4E, VAT1, NR0B1, TGFB1, SFRP2, GLCE, AGTR1, TP53, IL6R, GNMT, CTNND2, CXCR5, RARRES1, BMP2,
CD82, ESR1, MKI67, RPS4Y1, TPM1, LDHA, CDKN2B-AS1, IFI44, KLK7, GLI2, AMACR, LPAR2, MED15, S100A8, MIR708, TGFB2, KIT, CDC37, MLH1, TXNRD3, F2R, AIM2, TGM4, UCN, CCL2,
MSH2, COMT, SLC2A6, STAG1, STEAP1, SOX11, ADRA1A, S100A11, MIR141, BRS3, ADM, DUSP2, ERG, PAGE4, KDR, HOTAIR, EZH2, PDE5A, RERE, HPSE, REN, IGFBP5, TMPRSS2, TRPV1, MTDH,
FCGR1CP, ENPP1, PTOV1, FGFR4, HIF1A, ALOX15, ABCA1, FOXF2, PON1, IMMT, EIF3H, HMMR, THRB, IL18, TBC1D9, SRD5A2, CD44, BMP6, HOXD3, TFF3, IMP3, POTEF, ENPP2, LILRA3, IL17RB,
MXI1, BPI, NDRG2, PSAT1, THBS2, TDRD1, QSOX1, IL21, SOX2, DLEC1, MIR375, CSF2, EDNRB, CCL19, PCA3, CDK4, OR51E2, FGF9, NRBP1, KCNK2, KLK11, GSTT1, GPER1, CD276, TM4SF1,
FOLH1, DNMT1, GGN, CTCF, SRF, PYCR1, MSR1, MIR21, SGK1, HPN, FGF2, PLAG1, ARL11, MMP9, AR, GATA3, HLA-A, PDCD4, ADRA1D, HOXC6, DMRT3, FLT4, PLK1, FGFR1, AFAP1,
HSD17B7, IGFBP7, KLF6, IL6, MIR590, IL13, KLK4, HAAO, CEP55, ADCYAP1, FGFR2, ZFX, ABCB1, MARK2, ALOX12, GDF15, CREBRF, IL17C, KLK3, SST, THBS1, SLC2A9, PTGS2, KDM4C, LIMK1,
PSCA, COX5A, KAT5, IGF1, SLC52A2, KLF4, RENBP, FYN, IFNG, RASSF1, TMBIM6, CYP3A5, IL15, HEY1, CASP3, NDRG3, FGF17, CYP1B1, FXYD3, NQO1, STEAP2, BCL2L14, EFNA2, FGF23, CIP2A,
IL22, A2M, NANOS2, IRX4, TWIST1, SSBP2, IL17RA, CBX4, DLC1, SWAP70, F2RL1, KCNA3, LASP1, FST, CYP17A1, SMAD9, ALDH1A1, PGR-AS1, PAM, AKAP12, FOXP3, IDO1, MAP3K8, PCAP, VCL,
GSTP1, FLVCR1, CD177, TXN, ZNF165, SSTR2, MFN2, CYP11A1, CDKN2A, ACKR3, HEY2, SULT1E1, DKK3, CYP3A43, NPEPPS, HSD17B1, CYP3A4, ITGA6, GATA6, ERBB3, PMEPA1, TXNRD2, TIMP3, INHA, INSL3,
SFRP1, IL2, EPOR, S100A6, WDR77, MBD2, IGF2, ENO2, EPHA6, MIR193B, CYP1A1, ACE, PWAR1, GNRH1, NME1, IL7, IGFBP2, AXIN1, ANO1, PGC, IL4, SULF1, PROS1, PTHLH, RNASEL,
SNAI1, HSPA1A, ERBB2, ELAC2, CGA, KCNMA1, MZB1, ELN, HSD17B3, SSTR1, GALNT3, RASSF10, FLT1, CALCA, JAK2, SMURF2, IFNA1, USF2, ZBTB7A, RECK, PRAC1, FOXF1, PCAT1, EDNRA, IGFBP3,
EGR1, POU5F1, GTF2H2, TFF1, PYCARD, ALOX15B, CCR7, PRL, CCL5, CNR1, CRYZ, AURKB, MET, PROM1, KLK5, NOS2, ISYNA1, MT-CO2, COX8A, ESR2, VEGFB, PSMC6, MIB1, PCAT18, GUCA2B,
ODC1, LPL, RICTOR, ATP12A, RCE1, TGFB3, VDR, FCGR1A, MMP2, CAV1, JUN, H19, VCAN, ALKBH3, PPARD, GHRH, MIRLET7C, CPOX, SRY

Set: Benign Prostatic Hyperplasia
